# brain meninges

Organism: Mus musculus
Source: Alliance of Genome Resources curated wild-type expression
Aspect: anatomical structure

Genes expressed here (108):
- Yap1 (yes-associated protein 1): (TS20, immunohistochemistry) PMID:31586559
- Slc13a4 (solute carrier family 13 (sodium/sulfate symporters), member 4): (TS23, RNA in situ) PMID:21267068
- Vegfa (vascular endothelial growth factor A): (TS28, RNA in situ) PMID:1592003
- Bmp7 (bone morphogenetic protein 7): (TS23, RNA in situ) PMID:10467942
- Ano1 (anoctamin 1, calcium activated chloride channel): (TS22, RNA in situ) PMID:19059364; (TS21, RNA in situ) PMID:19059364
- Vim (vimentin): (TS27, RNA in situ) PMID:7720210
- Prrx2 (paired related homeobox 2): (TS28, RNA in situ) PMID:7577675
- Grb10 (growth factor receptor bound protein 10): (TS22, immunohistochemistry) PMID:12829789; (TS20, knock-in reporter) PMID:12829789; 2 more
- Stra6 (stimulated by retinoic acid gene 6): (TS24, RNA in situ) PMID:9203140; (TS25, immunohistochemistry) PMID:9203140
- Slc3a2 (solute carrier family 3 (activators of dibasic and neutral amino acid transport), member 2): (TS23, RNA in situ) PMID:21267068
- Slc7a1 (solute carrier family 7 (cationic amino acid transporter, y+ system), member 1): (TS23, RNA in situ) PMID:21267068
- Hspb8 (heat shock protein family B (small) member 8): (TS26, RNA in situ) PMID:22213583; (TS23, RNA in situ) PMID:22213583
- Tgfbr2 (transforming growth factor, beta receptor II): (TS22, RNA in situ) PMID:8119124
- Slc6a12 (solute carrier family 6 (neurotransmitter transporter, betaine/GABA), member 12): (TS23, RNA in situ) PMID:21267068
- Slc43a2 (solute carrier family 43, member 2): (TS23, RNA in situ) PMID:21267068
- Ca13 (carbonic anhydrase 13): (TS22, RNA in situ) PMID:17626619
- Slc6a9 (solute carrier family 6 (neurotransmitter transporter, glycine), member 9): (TS23, RNA in situ) PMID:21267068
- Slc6a13 (solute carrier family 6 (neurotransmitter transporter, GABA), member 13): (TS23, RNA in situ) PMID:21267068
- Aldh1a1 (aldehyde dehydrogenase family 1, subfamily A1): (TS28, RNA in situ) PMID:11744377
- Apod (apolipoprotein D): (TS26, RNA in situ) PMID:11744388; (TS21, RNA in situ) PMID:11744388
- Slc30a1 (solute carrier family 30 (zinc transporter), member 1): (TS23, RNA in situ) PMID:21267068
- Piezo1 (piezo-type mechanosensitive ion channel component 1): (TS20, RNA in situ) PMID:38411929
- Cx3cr1 (C-X3-C motif chemokine receptor 1): (TS28, knock-in reporter) PMID:27135602; (TS20, knock-in reporter) PMID:36753421
- Tgfb2 (transforming growth factor, beta 2): (TS22, immunohistochemistry) PMID:1955457
- Slc22a2 (solute carrier family 22 (organic cation transporter), member 2): (TS23, RNA in situ) PMID:21267068
- Plxnc1 (plexin C1): (TS22, RNA in situ) PMID:15661641
- Cpxm1 (carboxypeptidase X, M14 family member 1): (TS24, RNA in situ) PMID:10073577; (TS21, RNA in situ) PMID:10073577
- Slc1a4 (solute carrier family 1 (glutamate/neutral amino acid transporter), member 4): (TS23, RNA in situ) PMID:21267068
- Vtn (vitronectin): (TS26, RNA in situ) PMID:7544171; (TS25, RNA in situ) PMID:7544171; 3 more
- S1pr1 (sphingosine-1-phosphate receptor 1): (TS21, RNA in situ) PMID:12401212
- Flt1 (FMS-like tyrosine kinase 1): (TS23, knock-in reporter) PMID:8875071
- Mir199a-1 (microRNA 199a-1): (TS22, RNA in situ) PMID:30578296; (TS24, RNA in situ) PMID:30578296; 2 more
- Slc6a1 (solute carrier family 6 (neurotransmitter transporter, GABA), member 1): (TS23, RNA in situ) PMID:21267068
- Mir199b (microRNA 199b): (TS27, RNA in situ) PMID:30578296; (TS22, RNA in situ) PMID:30578296; 2 more
- Epha7 (Eph receptor A7): (TS20, immunohistochemistry) PMID:10640695; (TS22, immunohistochemistry) PMID:10640695
- Cdh11 (cadherin 11): (TS22, RNA in situ) PMID:7750649
- Itgb5 (integrin beta 5): (TS26, RNA in situ) PMID:11936189
- S1pr3 (sphingosine-1-phosphate receptor 3): (TS21, RNA in situ) PMID:12401212
- Ptprk (protein tyrosine phosphatase receptor type K): (TS22, RNA in situ) PMID:9510027
- Gja1 (gap junction protein, alpha 1): (TS24, RNA in situ) PMID:7771689; (TS24, immunohistochemistry) PMID:7771689
- Lamb2 (laminin, beta 2): (TS22, immunohistochemistry) PMID:24101214; (TS21, immunohistochemistry) PMID:24101214
- Sparcl1 (SPARC-like 1): (TS23, RNA in situ) PMID:9199668
- Rdh10 (retinol dehydrogenase 10 (all-trans)): (TS23, RNA in situ) PMID:21267068; (TS22, RNA in situ) PMID:18399539; 1 more
- Slc39a8 (solute carrier family 39 (metal ion transporter), member 8): (TS23, RNA in situ) PMID:21267068
- Epc1 (enhancer of polycomb homolog 1): (TS25, immunohistochemistry) PMID:17192267
- Nedd4 (neural precursor cell expressed, developmentally down-regulated 4): (TS21, knock-in reporter) PMID:19345204; (TS26, knock-in reporter) PMID:19345204; 1 more
- Col6a3 (collagen, type VI, alpha 3): (TS23, RNA in situ) PMID:8806434
- Edn1 (endothelin 1): (TS21, RNA in situ) PMID:8575440
- Slc6a20b (solute carrier family 6 (neurotransmitter transporter), member 20B): (TS23, RNA in situ) PMID:21267068
- Lpar1 (lysophosphatidic acid receptor 1): (TS27, RNA in situ) PMID:9717712; (TS21, RNA in situ) PMID:12401212; 2 more
- Slc38a2 (solute carrier family 38, member 2): (TS23, RNA in situ) PMID:21267068
- Slc35f2 (solute carrier family 35, member F2): (TS23, RNA in situ) PMID:21267068
- Slc16a9 (solute carrier family 16 (monocarboxylic acid transporters), member 9): (TS23, RNA in situ) PMID:21267068
- Nes (nestin): (TS22, RNA in situ) PMID:38411929; (TS27, RNA in situ) PMID:7720210; 2 more
- Thbs2 (thrombospondin 2): (TS26, RNA in situ) PMID:8400410
- Ceacam1 (CEA cell adhesion molecule 1): (TS22, RNA in situ) PMID:2133556
- Tnc (tenascin C): (TS28, immunohistochemistry) PMID:2479585
- Ptpru (protein tyrosine phosphatase receptor type U): (TS22, RNA in situ) PMID:9510027
- Ptgds (prostaglandin D2 synthase (brain)): (TS24, RNA in situ) PMID:15226823; (TS22, RNA in situ) PMID:17626619
- Tgfb3 (transforming growth factor, beta 3): (TS22, RNA in situ) PMID:1723948
- Tec (tec protein tyrosine kinase): (TS20, RNA in situ) PMID:9419413
- Hlx (H2.0-like homeobox): (TS20, RNA in situ) PMID:8901056
- Slco2b1 (solute carrier organic anion transporter family, member 2b1): (TS23, RNA in situ) PMID:21267068
- Slc1a5 (solute carrier family 1 (neutral amino acid transporter), member 5): (TS23, RNA in situ) PMID:21267068
- S1pr2 (sphingosine-1-phosphate receptor 2): (TS21, RNA in situ) PMID:12401212
- Slc1a3 (solute carrier family 1 (glial high affinity glutamate transporter), member 3): (TS23, RNA in situ) PMID:21267068
- Tgfb1 (transforming growth factor, beta 1): (TS21, immunohistochemistry) PMID:3320058; (TS22, immunohistochemistry) PMID:8119124
- Enpp2 (ectonucleotide pyrophosphatase/phosphodiesterase 2): (TS24, RNA in situ) PMID:10473125
- Six1 (sine oculis-related homeobox 1): (TS22, RNA in situ) PMID:17880938
- Atp1a2 (ATPase, Na+/K+ transporting, alpha 2 polypeptide): (TS24, RNA in situ) PMID:8203495
- Ostf1 (osteoclast stimulating factor 1): (TS22, knock-in reporter) PMID:28936620
- Ano6 (anoctamin 6): (TS26, RNA in situ) PMID:19059364; (TS21, RNA in situ) PMID:19059364; 1 more
- Aimp1 (aminoacyl tRNA synthetase complex-interacting multifunctional protein 1): (TS22, RNA in situ) PMID:10878614
- Aif1 (allograft inflammatory factor 1): (TS28, immunohistochemistry) PMID:27135602
- Cxcl12 (C-X-C motif chemokine ligand 12): (TS27, RNA in situ) PMID:11983855; (TS23, RNA in situ) PMID:11983855; 1 more
- Ptprm (protein tyrosine phosphatase receptor type M): (TS22, RNA in situ) PMID:9510027; (TS26, RNA in situ) PMID:9510027
- Prrx1 (paired related homeobox 1): (TS27, RNA in situ) PMID:7577675
- Csf1r (colony stimulating factor 1 receptor): (TS28, RNA in situ) PMID:41565812
- Slc40a1 (solute carrier family 40 (iron-regulated transporter), member 1): (TS23, RNA in situ) PMID:21267068
- Slco1c1 (solute carrier organic anion transporter family, member 1c1): (TS23, RNA in situ) PMID:21267068
- Pam16 (presequence translocase-asssociated motor 16): (TS28, immunohistochemistry) PMID:12704206
- Grn (granulin): (TS23, knock-in reporter) PMID:20737593
- Lrp1 (low density lipoprotein receptor-related protein 1): (TS23, RNA in situ) PMID:7514554
- Lrrk1 (leucine-rich repeat kinase 1): (TS28, RNA in situ) PMID:23675505
- Foxf1 (forkhead box F1): (TS28, knock-in reporter) PMID:12711542
- Gfap (glial fibrillary acidic protein): (TS28, RNA in situ) PMID:7720210; (TS27, RNA in situ) PMID:7720210
- Slc41a1 (solute carrier family 41, member 1): (TS23, RNA in situ) PMID:21267068
- Slc39a10 (solute carrier family 39 (zinc transporter), member 10): (TS23, RNA in situ) PMID:21267068
- Slc38a5 (solute carrier family 38, member 5): (TS23, RNA in situ) PMID:21267068
- Foxc2 (forkhead box C2): (TS27, RNA in situ) PMID:8325367
- Snhg11 (small nucleolar RNA host gene 11): (TS24, RNA in situ) PMID:15226823
- Inka1 (inka box actin regulator 1): (TS23, knock-in reporter) PMID:20175189
- Lamc3 (laminin gamma 3): (TS25, RNA in situ) PMID:21572413; (TS21, RNA in situ) PMID:21572413; 2 more
- Id1 (inhibitor of DNA binding 1, HLH protein): (TS28, RNA in situ) PMID:8989525; (TS21, RNA in situ) PMID:8405673; 1 more
- Mir199a-2 (microRNA 199a-2): (TS22, RNA in situ) PMID:30578296; (TS27, RNA in situ) PMID:30578296; 2 more
- Adar (adenosine deaminase, RNA-specific): (TS24, RNA in situ) PMID:15226823
- Slc38a3 (solute carrier family 38, member 3): (TS23, RNA in situ) PMID:21267068
- Slc6a6 (solute carrier family 6 (neurotransmitter transporter, taurine), member 6): (TS23, RNA in situ) PMID:21267068
- Aldh1a2 (aldehyde dehydrogenase family 1, subfamily A2): (TS28, RNA in situ) PMID:11744377; (TS28, RNA in situ) PMID:19519663; 1 more
- Slc16a6 (solute carrier family 16 (monocarboxylic acid transporters), member 6): (TS23, RNA in situ) PMID:21267068
- Slc7a11 (solute carrier family 7 (cationic amino acid transporter, y+ system), member 11): (TS23, RNA in situ) PMID:21267068
- Slc2a1 (solute carrier family 2 (facilitated glucose transporter), member 1): (TS23, RNA in situ) PMID:21267068
- Tmsb4x (thymosin, beta 4, X chromosome): (TS20, RNA in situ) PMID:7739809
- Mrc1 (mannose receptor, C type 1): (TS28, RNA in situ) PMID:41565812
- Kcnk5 (potassium channel, subfamily K, member 5): (TS23, knock-in reporter) PMID:20133877
- Gjb2 (gap junction protein, beta 2): (TS28, RNA in situ) PMID:14686892; (TS22, knock-in reporter) PMID:14686892; 1 more
- Plat (plasminogen activator, tissue): (TS27, RNA in situ) PMID:8801257
- Slc47a1 (solute carrier family 47, member 1): (TS23, RNA in situ) PMID:21267068

Further genes annotated to more specific terms (197):
Best1, Pdgfc, Serpinb1b, Qki, Rassf2, Crispld1, Lum, Angptl2, Hmox1, Adhfe1, Tjp1, Col4a5, Cd82, S100a10, Nell1, Abhd1, Slc22a8, Txnip, Mtss2, Gad1, Tnfrsf21, H1f10, Fmod, Svil, Ctf1,
Adamts12, Fbln2, Cacng4, Odr4, Hmgcs2, Ackr3, Kif1c, Smoc1, Col4a6, Clcn2, Ephb2, Cemip, Lamc1, Nppc, Emp3, Efnb1, Col3a1, Esyt1, Cfh, Fgfr1, Col15a1, Dach1, Thbd, Rab13, Lhfpl6,
Epb41l2, Lyve1, Crabp2, Zfp36l1, A2m, Msx2, Gpx7, Colec12, Esrra, Frem1, Col6a2, Wls, Emx2, Slc16a1, Fras1, Cxcr2, Itih5, Pik3ip1, Tgm2, Ngfr, Lif, Cpt1a, Itgbl1, Lama1, Anxa7,
Foxp2, Itga11, Fgfbp1, Ebf3, Arhgap29, Col4a1, Ndrg1, Draxin, Usp22, Flot2, Cp, Atp11a, Rhoj, Gbp9, Cped1, Ednrb, Dag1, Ccdc80, Grin2b, Ninj1, Flot1, Epyc, Cntf, Arhgap11a, Zeb1,
Unc5b, Ttyh2, Islr, Serpinf1, Bmp3, Rgmb, Exoc3l, Slc4a10, Arx, Col1a2, Abca9, Tfpi, Fasl, Rab3c, Cmbl, Bcl2l10, Sh3tc1, Mrc2, Ccn2, Msx1, Ntm, Gad2, Cadps, Arl4a, Ambp,
Tex15, Pf4, Cxcl16, Akap6, Parm1, Zic1, Marcks, Neo1, Notch2, Cldn11, Unc45a, Efnb2, Ric8a, Fbln1, Sh3pxd2a, Angptl4, Thbs4, Natd1, Nrg1, Mmrn1, Slc23a2, Col6a1, Alx4, Nid2, Paral1,
Foxc1, Phlda1, Bmp2, Tmem132c, Prcp, Itih2, Tgfbr3, Anxa3, Jcad, Brme1, Zfp354c, Bmp6, Drc8, Rcsd1, Sned1, Twist1, Tfrc, Maob, Nhlh1, Adam12, Anpep, Matn2, Anxa5, Ccn4, Mbp,
Sparc, Lepr, Pdgfra, Col18a1, Foxd1, Axin2, Eogt, Igf2, Nid1, Sema6a, Lamb1, Fat2, Fas, Tbx18, Fbxw24, Bmp5, Bmp4, Cthrc1, Ccdc85c, Cxadr, Col1a1, Osr1

Identifier: EMAPA:32662
Parent terms: is a meninges; part of brain
Child terms with annotated genes: hindbrain meninges (158); midbrain meninges (140); brain arachnoid mater (5); brain subarachnoid space (1); brain pia mater (34); brain dura mater (25); forebrain meninges (193)
